chitosome
Homo sapiens, Harmonizome dataset GO Cellular Component Annotations 2025

An intracellular membrane-bounded particle found in fungi and containing chitin synthase; it synthesizes chitin microfibrils. Chitin synthase activity exists in chitosomes and they are proposed to act as a reservoir for regulated transport of chitin synthase enzymes to the division septum. (Gene Ontology, GO_0045009)

Link: http://amigo.geneontology.org/amigo/term/GO:0045009
Set type: cellular component
Association: gene-cellular component associations from curated gene annotations
Measurement: association by literature curation

Genes (17):
- SLC45A2 (solute carrier family 45 member 2)
- RAB38 (RAB38, member RAS oncogene family)
- GPR143 (G protein-coupled receptor 143)
- ABCB6 (ATP binding cassette subfamily B member 6 (LAN blood group))
- OCA2 (OCA2 melanosomal transmembrane protein)
- ATP7A (ATPase copper transporting alpha)
- TYRP1 (tyrosinase related protein 1)
- TH (tyrosine hydroxylase)
- MREG (melanoregulin)
- BACE2 (beta-secretase 2)
- DCT (dopachrome tautomerase)
- RAB27A (RAB27A, member RAS oncogene family)
- TYR (tyrosinase)
- TPCN2 (two pore segment channel 2)
- PMEL (premelanosome protein)
- MLANA (melan-A)
- RAB32 (RAB32, member RAS oncogene family)
